Organism: Canis lupus familiaris
Source: Gene Ontology annotations
Aspect: biological process
Evidence codes: IEA electronic annotation

Genes annotated directly: involved in, IEA (5):
- HROB (homologous recombination factor with OB-fold)
- DMC1 (DNA meiotic recombinase 1)
- DCAF13 (DDB1 and CUL4 associated factor 13)
- M1AP (meiosis 1 associated protein)
- MCM9 (minichromosome maintenance 9 homologous recombination repair factor)

Further genes annotated to more specific terms (46):
NANOS1, MEIOB, C14orf39, ZAR1L, MARF1, KAT8, KMT2D, TDRD7, TDRD5, NDC80, NPPC, ZP3, WDR77, STRA8, RBM46, MEI4, TDRKH, NPR2, TDRD1, SPIRE1, PTEN, TRIP13, DDB1, TDRD6, IHO1,
ZAR1, MOS, MEIOSIN, PIWIL2, NANOS2, WEE2, A0A8I3SB09, EDNRA, PLD6, NANOS3, SPIRE2, EDN1, WASHC5, MEIKIN, MEIOC, LSM14B, ZNF830, SYCP2, PABPC1L, RAB24, HORMAD1

GO term: female gamete generation
Generation of the female gamete; specialised haploid cells produced by meiosis and along with a male gamete takes part in sexual reproduction.
Identifier: GO:0007292
Parent terms: is a gamete generation
Child terms with annotated genes: female meiotic nuclear division (15); oogenesis (38)
